Organism: Mus musculus
Source: TFLink, small- and large-scale evidence (part 2 of 3)

Targets, continued:
Gm20521 Gm20604 Gm20695 Gm20696 Gm20708 Gm20715 Gm21738 Gm21958 Gm21969 Gm21974 Gm21981 Gm21985 Gm21992 Gm266 Gm26920 Gm26938 Gm26965 Gm27021 Gm27029 Gm28036 Gm28041 Gm28042 Gm28043 Gm28044 Gm28051
Gm28434 Gm28539 Gm28557 Gm28778 Gm29394 Gm29427 Gm29609 Gm2a Gm3086 Gm3336 Gm3625 Gm37240 Gm37988 Gm42688 Gm42878 Gm42957 Gm43552 Gm43720 Gm43738 Gm44503 Gm49342 Gm49486 Gm5113 Gm527 Gm5444
Gm5447 Gm5464 Gm5468 Gm5475 Gm5617 Gm6525 Gm6658 Gm6871 Gm7008 Gm8113 Gm867 Gm973 Gm9776 Gm9903 Gm9922 Gm9925 Gm9936 Gm9958 Gm9978 Gmcl1 Gmds Gmeb1 Gmeb2 Gmfb Gmfg
Gmip Gmnn Gmppa Gmpr Gmpr2 Gmps Gna11 Gna12 Gna13 Gnai2 Gnai3 Gnaq Gnas Gnat1 Gnat2 Gnb1 Gnb1l Gnb2 Gnb4 Gne Gng10 Gng11 Gng12 Gng2 Gng5
Gng7 Gng8 Gngt2 Gnl1 Gnl2 Gnl3 Gnl3l Gnpat Gnpda1 Gnpda2 Gnpnat1 Gnptab Gnptg Gns Golga1 Golga2 Golga3 Golga4 Golga5 Golga7 Golgb1 Golim4 Golm1 Golm2 Golph3
Golph3l Golt1b Gon7 Gopc Gorab Gorasp1 Gorasp2 Gosr1 Gosr2 Got1 Got2 Gpaa1 Gpalpp1 Gpam Gpank1 Gpat3 Gpat4 Gpatch1 Gpatch11 Gpatch2 Gpatch2l Gpatch3 Gpatch4 Gpatch8 Gpbp1
Gpbp1l1 Gpc1 Gpc2 Gpc4 Gpc5 Gpc6 Gpcpd1 Gpd1l Gpha2 Gphn Gphr Gpi1 Gpkow Gpld1 Gpn1 Gpn2 Gpn3 Gpr107 Gpr108 Gpr137 Gpr137c Gpr146 Gpr155 Gpr157 Gpr173
Gpr176 Gpr20 Gpr21 Gpr35 Gpr4 Gpr87 Gprasp1 Gprasp3 Gprc5b Gps1 Gps2 Gpsm1 Gpsm2 Gpsm3 Gpt2 Gpx1 Gpx4 Gpx8 Gramd1a Gramd2a Gramd2b Gramd4 Grb14 Grb2 Grcc10
Greb1 Greb1l Grep1 Grhl1 Grhl3 Grhpr Grid2ip Grik4 Grin1 Grin2b Grin2c Grin2d Grk2 Grk4 Grk5 Grk6 Grm8 Grn Grpel2 Grsf1 Grtp1 Grwd1 Gsdmd Gse1 Gsk3a
Gsk3b Gskip Gsn Gspt1 Gspt2 Gsr Gss Gsta2 Gsta4 Gstcd Gstk1 Gstm1 Gstm4 Gstm5 Gstm7 Gsto1 Gsto2 Gstp1 Gstp2 Gstp3 Gstt2 Gstt3 Gstz1 Gtf2a1 Gtf2a2
Gtf2b Gtf2e2 Gtf2f1 Gtf2f2 Gtf2h1 Gtf2h2 Gtf2h3 Gtf2h4 Gtf2h5 Gtf2i Gtf2ird1 Gtf3a Gtf3c1 Gtf3c2 Gtf3c3 Gtf3c4 Gtf3c5 Gtf3c6 Gtpbp10 Gtpbp2 Gtpbp3 Gtpbp4 Gtpbp6 Gtpbp8 Gtse1
Gucd1 Gucy1a2 Guf1 Guk1 Gulp1 Gusb Gxylt1 Gyg1 Gys1 Gzf1 H13 H1f1 H1f10 H1f2 H1f3 H1f4 H1f5 H2-DMb1 H2-DMb2 H2-K1 H2-Q10 H2-T24 H2ac1 H2ac11 H2ac12
H2ac13 H2ac15 H2ac18 H2ac20 H2ac21 H2ac22 H2ac23 H2ac25 H2ac4 H2ac6 H2ac7 H2ac8 H2aj H2ax H2az1 H2az2 H2bc1 H2bc12 H2bc14 H2bc18 H2bc21 H2bc22 H2bc3 H2bc4 H2bc7
H2bc9 H3-3a H3c1 H3c2 H4c1 H60b H6pd Habp4 Hacd1 Hacd2 Hacd3 Hacd4 Hace1 Hacl1 Hacl2 Hadh Hadha Hadhb Hagh Haghl Hal Hap1 Hapln2 Harbi1 Hars1
Hars2 Haspin Hat1 Haus1 Haus2 Haus3 Haus4 Haus5 Haus6 Haus7 Haus8 Hax1 Hba-x Hbegf Hbp1 Hbs1l Hcar2 Hccs Hcfc1 Hcfc1r1 Hcfc2 Hcls1 Hcn1 Hcn3 Hcrtr1
Hcst Hdac1 Hdac10 Hdac11 Hdac4 Hdac5 Hdac6 Hdac8 Hdac9 Hddc2 Hddc3 Hdgf Hdgfl2 Hdhd2 Hdhd3 Hdhd5 Hdlbp Heatr1 Heatr3 Heatr5a Heatr5b Heatr6 Hebp1 Hebp2 Heca
Hectd3 Hectd4 Hecw2 Heg1 Helb Hells Helq Helz Hemgn Hemk1 Hepacam2 Herc1 Herc2 Herc3 Herc4 Herpud1 Herpud2 Hes1 Hes6 Hexa Hexb Hexd Hexim1 Hexim2 Hey2
Heyl Hfe Hfm1 Hgf Hgh1 Hgs Hgsnat Hhatl Hhex Hibadh Hibch Hic2 Hid1 Hif1a Hif1an Hif3a Higd1a Higd1c Higd2a Hikeshi Hilpda Hinfp Hint1 Hint2 Hint3
Hip1 Hipk1 Hipk2 Hipk3 Hipk4 Hira Hirip3 Hist1h2ap Hivep1 Hivep3 Hjurp Hk1 Hk2 Hlcs Hlf Hltf Hmbox1 Hmbs Hmces Hmg20a Hmg20b Hmga1 Hmgb1 Hmgb2 Hmgcl
Hmgcr Hmgcs1 Hmgn1 Hmgn2 Hmgxb3 Hmgxb4 Hmox1 Hmox2 Hnrnpa0 Hnrnpa1 Hnrnpa2b1 Hnrnpa3 Hnrnpab Hnrnpc Hnrnpd Hnrnpdl Hnrnpf Hnrnph1 Hnrnph2 Hnrnph3 Hnrnpk Hnrnpl Hnrnpll Hnrnpm Hnrnpr
Hnrnpu Hnrnpul1 Hnrnpul2 Hoga1 Homer1 Homer3 Hook2 Hook3 Hormad1 Hormad2 Hoxa1 Hoxa10 Hoxa11 Hoxa4 Hoxa5 Hoxa7 Hoxa9 Hoxb5 Hoxb9 Hoxc10 Hoxc13 Hoxc5 Hoxd8 Hp Hp1bp3
Hpca Hpcal1 Hpdl Hpf1 Hprt1 Hps1 Hps3 Hps4 Hps5 Hps6 Hras Hrh1 Hrh3 Hrob Hs1bp3 Hs2st1 Hs3st1 Hs3st2 Hs3st3a1 Hs3st3b1 Hs3st6 Hs6st1 Hsbp1 Hscb Hsd11b1
Hsd17b1 Hsd17b10 Hsd17b11 Hsd17b12 Hsd17b14 Hsd17b4 Hsd17b7 Hsd17b8 Hsd3b4 Hsd3b7 Hsdl1 Hsdl2 Hsf1 Hsf2 Hsf2bp Hsf4 Hsp90aa1 Hsp90ab1 Hsp90b1 Hspa13 Hspa14 Hspa1b Hspa4 Hspa4l Hspa5
Hspa8 Hspa9 Hspb1 Hspb8 Hspb9 Hspbap1 Hspbp1 Hspd1 Hspe1 Hspg2 Hsph1 Htatsf1 Htr1a Htr5a Htra1 Htra2 Hus1 Hus1b Huwe1 Hvcn1 Hyal1 Hyal2 Hyal3 Hycc1 Hycc2
Hyi Hyls1 Hyou1 Hypk Iah1 Iars1 Iba57 Ibtk Ica1 Icam1 Icam2 Ice1 Ice2 Icmt Icosl Id1 Id2 Id3 Ide Idh1 Idh3a Idh3b Idh3g Idnk Ido1
Ido2 Idua Ier2 Ier3 Ier3ip1 Ier5 Ier5l Iffo1 Iffo2 Ifi213 Ifi30 Ifitm1 Ifitm2 Ifitm3 Ifnar1 Ifngr1 Ifngr2 Ifrd1 Ifrd2 Ift122 Ift140 Ift172 Ift20 Ift22 Ift25
Ift27 Ift38 Ift43 Ift46 Ift52 Ift54 Ift56 Ift57 Ift70a1 Ift70a2 Ift70b Ift74 Ift81 Ift88 Iftap Igdcc3 Igf1 Igf1r Igf2bp1 Igf2bp3 Igf2r Igfbp4 Igfbpl1 Ighj1 Ighj2
Ighmbp2 Igkj5 Igkv3-3 Igsf10 Igsf11 Igsf3 Igsf6 Igsf8 Igsf9 Igsf9b Ihh Ik Ikbip Ikbkb Ikbke Ikbkg Ikzf5 Il10rb Il11ra1 Il12b Il15ra Il16 Il17ra Il17rd Il18r1
Il1b Il1rap Il1rn Il20ra Il23a Il2rb Il33 Il34 Il3ra Il4i1 Il4ra Il6ra Il6st Ilf2 Ilf3 Ilk Ilkap Ilrun Immp1l Immp2l Immt Imp4 Impa1 Impa2 Impact
Impdh1 Impdh2 Inafm1 Inafm2 Inava Inca1 Incenp Inf2 Ing1 Ing2 Ing3 Ing4 Ing5 Inhca Inip Inka1 Inka2 Ino80 Ino80b Ino80c Ino80d Ino80e Inpp1 Inpp4a Inpp5a
Inpp5b Inpp5d Inpp5e Inpp5f Inpp5j Inpp5k Inppl1 Ins1 Insig1 Insig2 Insl6 Insr Insyn2a Ints1 Ints10 Ints11 Ints12 Ints13 Ints14 Ints2 Ints3 Ints4 Ints5 Ints6 Ints7
Ints8 Ints9 Invs Ip6k1 Ip6k2 Ipmk Ipo11 Ipo13 Ipo4 Ipo5 Ipo7 Ipo8 Ipo9 Ipp Ippk Iqcb1 Iqcc Iqce Iqcg Iqch Iqck Iqgap1 Iqgap2 Iqgap3 Iqsec1
Irag1 Irag2 Irak1 Irak2 Irak3 Irak4 Ireb2 Irf1 Irf2 Irf2bp1 Irf2bp2 Irf2bpl Irf3 Irf8 Irf9 Irgm1 Irgq Irx2 Irx6 Isca1 Isca2 Iscu Isg20l2 Isl1 Islr2
Isoc1 Isoc2a Ist1 Isy1 Isyna1 Itch Itfg1 Itga1 Itga10 Itga2b Itga3 Itga6 Itga8 Itga9 Itgal Itgav Itgb1 Itgb1bp1 Itgb2 Itgb3bp Itgb5 Itgbl1 Itih1 Itm2b Itpa
Itpk1 Itpkc Itpr1 Itpr3 Itprid2 Itprip Itpripl2 Itsn1 Itsn2 Ivd Ivns1abp Iws1 Izumo1 Izumo4 Jade1 Jade3 Jag1 Jag2 Jagn1 Jak1 Jak2 Jakmip3 Jam3 Jarid2 Jdp2
Jkamp Jmjd1c Jmjd4 Jmjd6 Jmjd7 Jmjd8 Jmy Josd1 Josd2 Jph1 Jph3 Jpt1 Jpt2 Jrk Jtb Jun Junb Jup Kalrn Kank2 Kank3 Kansl1 Kansl1l Kansl2 Kansl3
Kars1 Kat14 Kat2a Kat2b Kat5 Kat6a Kat6b Kat7 Kat8 Katna1 Katnal1 Katnb1 Katnbl1 Katnip Kazald1 Kazn Kbtbd12 Kbtbd2 Kbtbd3 Kbtbd4 Kbtbd6 Kbtbd7 Kbtbd8 Kcmf1 Kcna3
Kcna7 Kcnb1 Kcnc1 Kcnc3 Kcng2 Kcnh1 Kcnh2 Kcnh4 Kcnh6 Kcnip2 Kcnip3 Kcnip4 Kcnj1 Kcnj11 Kcnj2 Kcnj4 Kcnk12 Kcnk13 Kcnk2 Kcnk5 Kcnn2 Kcnn3 Kcnq3 Kcnq5 Kcnt2
Kcp Kctd10 Kctd13 Kctd15 Kctd18 Kctd19 Kctd2 Kctd20 Kctd21 Kctd3 Kctd4 Kctd5 Kctd6 Kctd7 Kctd8 Kctd9 Kdelr1 Kdelr2 Kdg4 Kdm1a Kdm1b Kdm2b Kdm3a Kdm3b Kdm4c
Kdm4d Kdm5a Kdm5b Kdm5c Kdm7a Kdm8 Kdr Kdsr Keap1 Khdc4 Khdrbs1 Khk Khnyn Khsrp Kiaa0100 Kiaa0895 Kiaa1522 Kidins220 Kif11 Kif13b Kif14 Kif15 Kif16b Kif17 Kif18a
Kif18b Kif19b Kif1b Kif1c Kif20a Kif20b Kif21b Kif22 Kif23 Kif24 Kif2a Kif2c Kif3a Kif3b Kif3c Kif5b Kif5c Kif7 Kif9 Kifap3 Kifbp Kifc1 Kifc2 Kifc3 Kifc5b
Kin Kiss1r Kit Kiz Klc1 Klc2 Klc3 Klc4 Klf10 Klf11 Klf13 Klf16 Klf2 Klf3 Klf4 Klf5 Klf7 Klf8 Klf9 Klhdc1 Klhdc10 Klhdc2 Klhdc3 Klhdc4 Klhdc8b
Klhdc9 Klhl10 Klhl11 Klhl12 Klhl15 Klhl17 Klhl18 Klhl20 Klhl21 Klhl22 Klhl24 Klhl25 Klhl26 Klhl28 Klhl32 Klhl34 Klhl35 Klhl36 Klhl5 Klhl7 Klhl8 Klhl9 Klk5 Kmt2a Kmt2b
Kmt2d Kmt2e Kmt5a Kmt5b Kmt5c Kndc1 Knl1 Knop1 Knstrn Kntc1 Kpna1 Kpna2 Kpna3 Kpna4 Kpna6 Kpnb1 Kptn Krabd3 Kras Krcc1 Kremen1 Kremen2 Kri1 Krit1 Krr1
Krtap1-4 Krtap28-10 Krtap28-13 Krtap4-2 Krtap4-27 Krtap4-6 Krtcap2 Ksr1 Ksr2 Kti12 Kxd1 Kyat1 Kyat3 L1td1 L3hypdh L3mbtl3 Lacc1 Lactb Lactb2 Lad1 Lage3 Lama1 Lama5 Lamb2 Lamc1
Lamc3 Lamp1 Lamp2 Lamtor1 Lamtor2 Lamtor3 Lamtor5 Lancl2 Lap3 Laptm4a Laptm5 Large1 Large2 Larp1 Larp1b Larp4 Larp4b Larp7 Lars1 Lars2 Las1l Lasp1 Lat2 Lats1 Lats2
Lbh Lbhd1 Lbr Lca5 Lca5l Lce1a2 Lce1l Lck Lclat1 Lcmt1 Lcmt2 Lcor Lcorl Lcp1 Lctl Ldah Ldb1 Ldha Ldhb Ldlr Ldlrad3 Ldlrap1 Lefty1 Lekr1 Lemd2
Lemd3 Leng8 Leo1 Leprot Leprotl1 Letm1 Letm2 Letmd1 Lfng Lgals3 Lgals8 Lgi2 Lgi3 Lgi4 Lgmn Lgr4 Lgr6 Lhb Lhfpl5 Lhfpl6 Lhfpl7 Lhx2 Lias Liat1 Lif
Lig1 Lig3 Lig4 Lima1 Limch1 Limd1 Limd2 Limk1 Limk2 Lims1 Lin28a Lin37 Lin52 Lin54 Lin7b Lin7c Lin9 Lingo1 Lins1 Lipe Liph Lipt2 Litaf Lix1 Lix1l
Llgl1 Llgl2 Llph Lman1 Lman2 Lman2l Lmbr1 Lmbr1l Lmbrd1 Lmbrd2 Lmf1 Lmf2 Lmln Lmna Lmnb1 Lmnb2 Lmo1 Lmo2 Lmo4 Lmo7 Lmtk2 Lmtk3 Lnpep Lnpk Lnx2
Lonp1 Lonp2 Lonrf1 Lpar2 Lpar6 Lpcat1 Lpcat3 Lpcat4 Lpgat1 Lpin1 Lpin2 Lpin3 Lpp Lratd1 Lratd2 Lrba Lrch1 Lrch3 Lrch4 Lrfn1 Lrfn4 Lrfn5 Lrguk Lrif1 Lrig1
Lrig2 Lrmda Lrp10 Lrp11 Lrp12 Lrp2 Lrp6 Lrpap1 Lrpprc Lrr1 Lrrc1 Lrrc14 Lrrc15 Lrrc2 Lrrc20 Lrrc24 Lrrc27 Lrrc28 Lrrc31 Lrrc34 Lrrc36 Lrrc39 Lrrc3c Lrrc40 Lrrc41
Lrrc42 Lrrc45 Lrrc46 Lrrc47 Lrrc49 Lrrc51 Lrrc56 Lrrc57 Lrrc58 Lrrc59 Lrrc61 Lrrc63 Lrrc73 Lrrc74b Lrrc75a Lrrc8a Lrrc8b Lrrc8c Lrrc8d Lrrc9 Lrrcc1 Lrrfip1 Lrriq3 Lrriq4 Lrrk1
Lrrk2 Lrrn1 Lrrn4cl Lrrtm3 Lrsam1 Lrwd1 Lsg1 Lsm10 Lsm11 Lsm12 Lsm14a Lsm14b Lsm2 Lsm3 Lsm4 Lsm5 Lsm6 Lsm7 Lsm8 Lsmem1 Lsr Lss Lst1 Lta4h Ltbp1
Ltbp2 Ltbp4 Ltbr Ltn1 LTO1 Ltv1 Luc7l Luc7l2 Luc7l3 Luzp1 Lxn Ly6c2 Ly75 Ly9 Ly96 Lyar Lyl1 Lyn Lypla1 Lypla2 Lyplal1 Lyrm1 Lyrm2 Lyrm4 Lyrm7
Lyrm9 Lyset Lysmd1 Lysmd3 Lyst Lzic Lztfl1 Lztr1 Lzts1 Lzts2 Lzts3 M1ap M6pr Mab21l1 Mab21l3 Macir Maco1 Macrod1 Macrod2 Macroh2a1 Mad1l1 Mad2l1 Mad2l1bp Mad2l2 Madcam1
Madd Maea Maf Maf1 Mafa Mafb Maff Mafg Mafk Mageb3 Maged1 Maged2 Mageh1 Magi1 Magi2 Magi3 Magoh Magohb Maip1 Majin Mak16 Mall Malsu1 Malt1 Mamdc4
Maml1 Maml3 Mamstr Man1b1 Man1c1 Man2a1 Man2a2 Man2b1 Man2b2 Man2c1 Manba Manbal Manea Maneal Manf Map10 Map1a Map1b Map1lc3b Map1s Map2 Map2k1 Map2k2 Map2k3 Map2k4
Map2k5 Map2k6 Map2k7 Map3k10 Map3k11 Map3k12 Map3k14 Map3k15 Map3k2 Map3k20 Map3k3 Map3k4 Map3k5 Map3k6 Map3k7 Map4 Map4k1 Map4k2 Map4k3 Map4k4 Map4k5 Map6 Map9 Mapda Mapk1
Mapk14 Mapk1ip1 Mapk1ip1l Mapk3 Mapk6 Mapk7 Mapk8 Mapk8ip3 Mapk9 Mapkap1 Mapkapk2 Mapkapk3 Mapkapk5 Mapkbp1 Mapre1 Mapre2 Mapre3 Mapt Marchf11 Marchf2 Marchf3 Marchf5 Marchf6 Marchf7 Marchf8
Marcks Marcksl1 Marf1 Mark2 Mark3 Mark4 Mars1 Mars2 Marveld2 Marveld3 Maskbp3 Mast1 Mast2 Mast3 Mast4 Mastl Mat2a Mat2b Matcap1 Matk Matn2 Matn3 Matr3 Mavs Max
Mbd2 Mbd3 Mbd4 Mbd5 Mbd6 Mbip Mblac1 Mblac2 Mbnl1 Mbnl3 Mboat1 Mboat2 Mboat7 Mbp Mbtd1 Mbtps1 Mbtps2 Mc1r Mc5r Mcat Mccc1 Mccc2 Mcee Mcf2l Mcfd2
Mcl1 Mcm10 Mcm2 Mcm3 Mcm3ap Mcm4 Mcm6 Mcm7 Mcm8 Mcmbp Mcoln1 Mcph1 Mcpt8 Mcrip1 Mcrip2 Mcrs1 Mctp1 Mctp2 Mcts1 Mcts2 Mcu Mcur1 Mdc1 Mdh1 Mdh1b
Mdh2 Mdk Mdm2 Mdm4 Mdn1 Mdp1 Me2 Me3 Mea1 Meaf6 Meak7 Mecp2 Mecr Med1 Med10 Med11 Med12 Med13 Med13l Med14 Med15 Med16 Med17 Med18 Med20
Med21 Med22 Med24 Med25 Med26 Med27 Med28 Med29 Med31 Med4 Med6 Med7 Med8 Med9 Mef2a Mef2b Mef2c Mef2d Megf11 Megf6 Megf8 Mei4 Meig1 Meiob Meiosin
Meis1 Meis2 Meis3 Melk Meltf Memo1 Men1 Mepce Mertk Mesd Mest Met Metap1 Metap1d Metap2 Metrn Mettl13 Mettl15 Mettl16 Mettl17 Mettl18 Mettl2 Mettl21a Mettl22 Mettl23
Mettl25 Mettl25b Mettl26 Mettl27 Mettl3 Mettl4 Mettl5 Mettl6 Mettl8 Mettl9 Mex3a Mex3b Mex3c Mex3d Mfap1a Mfap1b Mfap3 Mfap3l Mff Mfge8 Mfhas1 Mfn1 Mfn2 Mfng Mfsd1
Mfsd11 Mfsd12 Mfsd2b Mfsd8 Mga Mgarp Mgat1 Mgat2 Mgat4a Mgat4b Mgat5b Mgl2 Mgme1 Mgmt Mgrn1 Mgst1 Mgst3 Mia2 Mia3 Mib1 Mib2 Mical1 Micall2 Micos10 Micos13
Micu1 Micu2 Micu3 Mid1 Mid1ip1 Mideas Midn Mief1 Mien1 Mier1 Mier2 Mier3 Mif Mif4gd Miga2 Miip Mims1 Mims2 Mindy1 Mindy2 Mindy3 Mindy4 Mink1 Minpp1 Mios
Mipep Mipol1 Mis12 Mis18a Mis18bp1 Misfa Misp3 Mitd1 Mitf Mix23 Mkks Mkln1 Mknk1 Mknk2 Mkrn1 Mkrn2 Mkrn3 Mks1 Mkx Mlec Mlf1 Mlf2 Mlh1 Mlh3 Mlkl
Mllt1 Mllt10 Mllt11 Mllt3 Mllt6 Mlst8 Mlxip Mmaa Mmab Mmachc Mmadhc Mmd Mme Mmgt1 Mmgt2 Mmp11 Mmp17 Mmp19 Mmp8 Mmp9 Mms19 Mms22l Mmut Mnat1 Mnd1
Mnmip1 Mnt Moap1 Mob1a Mob1b Mob2 Mob3a Mob3b Mob3c Mob4 Mocos Mocs1 Mocs3 Mogs Mok Mon1a Mon1b Mon2 Morc2a Morc3 Morf4l1 Morf4l2 Morn1 Morn2 Morn4
Mospd1 Mospd2 Mpc1 Mpc2 Mpg Mphosph10 Mphosph6 Mphosph8 Mphosph9 Mpi Mplkip Mpnd Mpp7 Mprip Mpst Mpv17 Mpv17l Mpv17l2 Mpz Mpzl1 Mpzl3 Mras Mre11a Mreg Mrfap1
Mrgbp Mri1 Mrm1 Mrm2 Mrm3 Mrnip Mro Mroh1 Mroh3 Mroh4 Mroh7 Mroh8 Mrpl1 Mrpl10 Mrpl11 Mrpl12 Mrpl13 Mrpl14 Mrpl15 Mrpl16 Mrpl17 Mrpl18 Mrpl19 Mrpl2 Mrpl20
Mrpl21 Mrpl22 Mrpl23 Mrpl24 Mrpl27 Mrpl28 Mrpl3 Mrpl30 Mrpl32 Mrpl33 Mrpl34 Mrpl35 Mrpl36 Mrpl38 Mrpl39 Mrpl4 Mrpl40 Mrpl41 Mrpl42 Mrpl43 Mrpl44 Mrpl45 Mrpl46 Mrpl48 Mrpl49
Mrpl50 Mrpl51 Mrpl52 Mrpl53 Mrpl54 Mrpl55 Mrpl57 Mrpl58 Mrpl9 Mrps10 Mrps11 Mrps12 Mrps14 Mrps15 Mrps16 Mrps17 Mrps18a Mrps18b Mrps18c Mrps2 Mrps21 Mrps22 Mrps23 Mrps24 Mrps25
Mrps26 Mrps27 Mrps28 Mrps30 Mrps31 Mrps33 Mrps34 Mrps35 Mrps5 Mrps6 Mrps7 Mrps9 Mrrf Mrs2 Mrtfa Mrtfb Mrto4 Msantd1 Msantd2 Msantd3 Msh3 Msh4 Msh5 Msh6 Msi2
Msl1 Msl2 Msl3 Msl3l2 Msmo1 Msr1 Msrb1 Msrb2 Msrb3 Mst1 Mst1r Msto1 Mt2 Mta2 Mta3 Mtap Mtarc1 Mtarc2 Mtbp Mtch1 Mtch2 Mtcp1 Mtdh Mterf2 Mterf3
Mterf4 Mtf1 Mtf2 Mtfmt Mtfp1 Mtfr1l Mtfr2 Mtg1 Mtg2 Mthfd1 Mthfd1l Mthfd2 Mthfr Mthfsd Mtif2 Mtif3 Mtln Mtmr10 Mtmr11 Mtmr12 Mtmr14 Mtmr2 Mtmr3 Mtmr4 Mtmr6
Mtmr7 Mtmr9 Mtnap1 Mtnd5 Mtnr1a Mto1 Mtor Mtpap Mtpn Mtr Mtres1 Mtrex Mtrf1 Mtrf1l Mtrr Mtss1 Mtss2 Mttp Mturn Mtus1 Mtus2 Mtx1 Mtx3 Muc1 Muc17
Mug1 Mul1 Mus81 Mutyh Mvb12a Mvb12b Mvd Mvk Mvp Mxd1 Mxd4 Mxi1 Mxra7 Mxra8 Myadm Myadml2 Mybbp1a Mybl2 Myc Mycbp Mycbp2 Mycl Mycn Mydgf Myef2
Myg1 Myh11 Myh14 Myh9 Myl12a Myl12b Myl4 Myl6 Myl6b Myl9 Mylip Mylpf Mymx Mynn Myo10 Myo15b Myo18a Myo19 Myo1b Myo1c Myo1d Myo1e Myo1f Myo1g Myo1h
Myo3a Myo5a Myo6 Myo7a Myo9a Myo9b Myof Myorg Mypop Myrf Mysm1 Mzb1 Mzf1 Mzt2 N4bp1 N4bp2 N4bp2l1 N4bp2l2 Naa10 Naa11 Naa12 Naa15 Naa16 Naa20 Naa25
Naa30 Naa35 Naa38 Naa40 Naa50 Naa60 Naaa Nab2 Nabp1 Nabp2 Naca Nacc1 Nacc2 Nadk Nadk2 Nadsyn1 Nae1 Naf1 Naga Nagk Naglu Nagpa Nags Naip2 Nampt
Nanog Nanos1 Nanp Nans Nap1l1 Nap1l2 Napa Napb Napepld Napg Naprt Napsa Narf Nars1 Nars2 Nasp Nat10 Nat14 Nat8f1 Nat8f4 Nat9 Natd1 Nav1 Nav2 Naxd
Naxe Nbas Nbeal1 Nbeal2 Nbn Nbr1 Ncald Ncam1 Ncan Ncapd2 Ncapg Ncapg2 Ncaph Ncaph2 Ncbp1 Ncbp2 Ncbp2as2 Ncbp3 Nceh1 Ncf1 Ncf2 Ncf4 Nck1 Nck2 Nckap1
Nckap5l Nckipsd Ncln Ncmap Ncoa1 Ncoa2 Ncoa4 Ncoa5 Ncoa6 Ncoa7 Ncor2 Ncstn Ndc1 Ndc80 Nde1 Ndel1 Ndfip1 Ndfip2 Ndor1 Ndrg1 Ndrg3 Ndufa1 Ndufa10 Ndufa11 Ndufa12
Ndufa13 Ndufa2 Ndufa3 Ndufa5 Ndufa6 Ndufa7 Ndufa9 Ndufab1 Ndufaf1 Ndufaf2 Ndufaf3 Ndufaf4 Ndufaf5 Ndufaf6 Ndufaf7 Ndufaf8 Ndufb10 Ndufb2 Ndufb4 Ndufb5 Ndufb6 Ndufb7 Ndufb8 Ndufb9 Ndufc1
Ndufc2 Ndufs1 Ndufs2 Ndufs3 Ndufs4 Ndufs5 Ndufs6 Ndufs7 Ndufv1 Ndufv2 Ndufv3 Neb Necab2 Necab3 Necap1 Necap2 Nectin1 Nectin2 Nectin3 Nectin4 Nedd1 Nedd4 Nedd4l Nedd8 Nedd9
Neil1 Neil3 Nek1 Nek11 Nek2 Nek3 Nek4 Nek6 Nek8 Nek9 Nelfa Nelfb Nelfcd Nelfe Nemf Nemp1 Nemp2 Nes Net1 Neu1 Neu3 Neurl1a Neurl2 Neurl3 Neurl4
Neurod1 Neurod4 Nf1 Nf2 Nfam1 Nfasc Nfat5 Nfatc2 Nfatc2ip Nfatc3 Nfe2l1 Nfe2l2 Nfe2l3 Nfia Nfib Nfic Nfix Nfkb1 Nfkb2 Nfkbia Nfkbib Nfkbie Nfkbil1 Nfkbiz Nfrkb
Nfs1 Nfu1 Nfx1 Nfxl1 Nfya Nfyb Nfyc Ngdn Ngly1 Ngp Ngrn Nhej1 Nherf1 Nherf2 Nhlrc3 Nhp2 Nhs Niban1 Niban2 Nicn1 Nicol1 Nid2 Nif3l1 Nifk Nin
Ninj2 Ninl Nip7 Nipa2 Nipal3 Nipsnap1 Nipsnap2 Nipsnap3b Nisch Nit1 Nkap Nkapd1 Nkd1 Nkd2 Nkiras1 Nkiras2 Nkrf Nktr Nle1 Nlgn2 Nlk Nln Nlrp12 Nlrp3 Nlrx1
Nmb Nmbr Nmd3 Nme1 Nme2 Nme3 Nme4 Nme5 Nme6 Nme7 Nmi Nmnat1 Nmnat3 Nmral1 Nmt1 Nmt2 Nmur2 Nnt Noazfp Nob1 Noc2l Noc3l Noc4l Noct Nod2
Nog Nol10 Nol11 Nol12 Nol3 Nol4l Nol6 Nol7 Nol8 Nol9 Nolc1 Nomo1 Nono Nop10 Nop14 Nop16 Nop2 Nop53 Nop56 Nop58 Nop9 Nopchap1 Nosip Notch1 Notch3
Notch4 Notum Nova1 Nova2 Nox4 Noxo1 Npat Npc1 Npc2 Npcd Npdc1 Npepl1 Npepps Npff Nphp1 Nphp3 Npl Nploc4 Npm1 Npm3 Npnt Nppb Npr1 Nprl2 Nprl3
Nptn Nptx2 Nptxr Npy1r Nqo1 Nqo2 Nr0b2 Nr1d1 Nr1d2 Nr1h2 Nr1h3 Nr2c1 Nr2c2 Nr2c2ap Nr2f2 Nr2f6 Nr3c2 Nr4a1 Nr4a2 Nr4a3 Nr6a1 Nrarp Nras Nrbf2 Nrbp1
Nrdc Nrde2 Nrep Nrf1 Nrg4 Nrip1 Nrm Nrn1l Nrp1 Nrros Nrsn1 Nrsn2 Nrtn Nrxn1 Nrxn2 Nrxn3 Nsa2 Nsd2 Nsd3 Nsf Nsfl1c Nsg2 Nsl1 Nsmaf Nsmce1
Nsmce2 Nsmce3 Nsmce4a Nsrp1 Nsun2 Nsun3 Nsun4 Nsun5 Nsun6 Nt5c Nt5c2 Nt5c3 Nt5c3b Nt5dc1 Nt5dc3 Nt5m Ntan1 Ntaq1 Nthl1 Ntmt1 Ntn3 Ntng1 Ntng2 Ntpcr Ntrk1
Ntrk2 Ntrk3 Nuak1 Nuak2 Nub1 Nubp1 Nubp2 Nubpl Nucb1 Nucks1 Nucleolin Nudc Nudt1 Nudt13 Nudt14 Nudt16l1 Nudt17 Nudt18 Nudt19 Nudt2 Nudt21 Nudt22 Nudt3 Nudt4 Nudt5
Nudt6 Nudt7 Nudt8 Nudt9 Nuf2 Nufip1 Nufip2 Numb Numbl Nup107 Nup133 Nup153 Nup155 Nup188 Nup205 Nup210 Nup214 Nup35 Nup37 Nup42 Nup43 Nup50 Nup54 Nup58 Nup85
Nup88 Nup93 Nupr2 Nus1 Nusap1 Nutf2 Nvl Nxf1 Nxn Nxph3 Oaf Oard1 Oat Oaz1 Oaz2 Oaz3 Obi1 Ocel1 Ociad1 Ocrl Odad1 Odad3 Odad4 Odc1 Odf2
Odr4 Ofd1 Oga Ogdh Ogdhl Ogfod1 Ogfod2 Ogfod3 Ogfrl1 Ogg1 Ogt Oip5 Oit3 Ola1 Olfm1 Olfm3 Olfm4 Olfml2a Olfml3 Olr1 Oma1 Oosp3 Opa1 Opa3 Oplah
Opn3 Optn Or10ah1-ps1 Or10ak7 Or10d5j Or13p10 Or1ad8 Or1e34 Or4a70 Or4b1d Or4c108 Or4c31 Or4c35 Or4f4b Or4z4 Or51a6 Or51b6 Or52e8b Or52n3 Or52z1 Or56b35 Or5ak4 Or7e175 Or8b12b Or8b1b
Or8h9 Or8k1 Or8k22 Or9a4 Orai1 Orai2 Orai3 Orc1 Orc2 Orc3 Orc4 Orc5 Orm1 Orm2 Ormdl1 Ormdl2 Ormdl3 Os9 Osbp2 Osbpl10 Osbpl11 Osbpl1a Osbpl2 Osbpl3 Osbpl5
Osbpl7 Osbpl8 Osbpl9 Oser1 Osgep Osgin1 Osgin2 Osr2 Ost4 Ostc Ostm1 Otop2 Otub1 Otud1 Otud3 Otud4 Otud6b Otud7b Otulin Otulinl Ovca2 Oxa1l Oxct1 Oxld1 Oxnad1
Oxr1 Oxsm Oxsr1 P2rx1 P2rx5 P2rx6 P2rx7 P2ry10 P2ry14 P2ry2 P2ry6 P3h1 P3h3 P3h4 P4ha1 P4ha2 P4hb P4htm Pa2g4 Pabir1 Pabpc1 Pabpc1l Pabpc4 Pabpc4l Pabpn1
Pacc1 Pacrg Pacrgl Pacs1 Pacs2 Pacsin1 Pacsin2 Paf1 Pafah1b1 Pafah1b2 Pafah1b3 Pafah2 Pag1 Pagr1a Pagr1b Paics Paip2 Paip2b Pak1 Pak1ip1 Pak2 Pak4 Pak5 Pakap Palb2
Pald1 Palld Palm Palm3 Pals1 Pals2 Pam Pam16 Pan2 Pan3 Pank1 Pank2 Pank3 Pank4 Paox Papola Papolg Papss1 Paqr3 Paqr4 Paqr6 Paqr7 Pard3 Pard6a Parg
Park7 Parl Parm1 Parn Parp11 Parp14 Parp2 Parp3 Parp4 Parp6 Parp8 Parpbp Pars2 Parvg Pask Pate12 Pate2 Patj Patl1 Patz1 Pawr Pax2 Pax5 Pax6 Paxbp1
Paxip1 Paxx Pbk Pbld1 Pbld2 Pbrm1 Pbx1 Pbx2 Pbx3 Pbx4 Pcbd2 Pcbp1 Pcbp2 Pcbp3 Pcca Pccb Pcdh1 Pcdh17 Pcdh19 Pcdh9 Pcdha4 Pcdhac1 Pcdhb19 Pcdhga1 Pcdhga2
Pcdhga3 Pcdhga4 Pcdhga5 Pcdhga7 Pcdhga8 Pcdhga9 Pcdhgb1 Pcdhgb4 Pcdhgb5 Pcdhgb6 Pcdhgb7 Pcdhgc3 Pcdhgc4 Pced1a Pcf11 Pcgf3 Pcgf5 Pcgf6 Pcid2 Pcif1 Pck2 Pclaf Pclo Pcm1 Pcmt1
Pcmtd1 Pcmtd2 Pcna Pcnp Pcnt Pcnx1 Pcnx3 Pcnx4 Pcolce Pcp4 Pcp4l1 Pcsk4 Pcsk7 Pctp Pcx Pcyox1 Pcyox1l Pcyt1a Pcyt1b Pcyt2 Pdap1 Pdcd10 Pdcd11 Pdcd2 Pdcd2l
Pdcd4 Pdcd5 Pdcd6 Pdcd6ip Pdcd7 Pdcl Pdcl3 Pde12 Pde3b Pde4a Pde4d Pde4dip Pde5a Pde6d Pde8a Pde9a Pdf Pdgfra Pdgfrb Pdgfrl Pdha1 Pdhb Pdhx Pdia3 Pdia4
Pdia5 Pdia6 Pdik1l Pdk1 Pdk2 Pdk3 Pdlim1 Pdlim2 Pdlim5 Pdlim7 Pdp1 Pdp2 Pdpk1 Pdpn Pdpr Pdrg1 Pds5a Pds5b Pdss1 Pdss2 Pdxdc1 Pdxk Pdzd11 Pdzd2 Pdzd7
Pdzd8 Pdzd9 Pdzk1ip1 Pdzrn3 Peak1 Pear1 Pebp1 Pecr Peds1 Peg12 Peli1 Peli3 Pelo Pelp1 Pemt Pepd Per1 Per2 Per3 Perp Pes1 Pet100 Pet117 Pex1 Pex10
Pex11b Pex11g Pex12 Pex13 Pex14 Pex16 Pex19 Pex26 Pex3 Pex5 Pex6 Pex7 Pfas Pfdn1 Pfdn2 Pfdn4 Pfdn5 Pfkfb1 Pfkfb2 Pfkfb3 Pfkfb4 Pfkl Pfkm Pfkp Pfn1
Pfn2 Pfn4 Pgam1 Pgam5 Pgap1 Pgap2 Pgap3 Pgbd1 Pgbd5 Pgghg Pggt1b Pgk1 Pgls Pgm1 Pgm2 Pgm2l1 Pgm3 Pgp Pgpep1 Pgrmc1 Pgrmc2 Pgs1 Phactr2 Phactr4 Phax
Phb1 Phb2 Phc2 Phc3 Pheta1 Pheta2 Phf1 Phf12 Phf13 Phf14 Phf19 Phf20 Phf20l1 Phf21a Phf21b Phf23 Phf3 Phf7 Phf8 Phip Phkb Phkg1 Phkg2 Phlda1 Phlda3
Phldb1 Phldb2 Phldb3 Phlpp1 Phlpp2 Phospho1 Phospho2 Phox2b Phpt1 Phrf1 Phtf1 Phtf2 Phyh Phyhd1 Phyhip Phyhipl Phykpl Pi16 Pi4k2a Pi4k2b Pi4ka Pi4kb Pias1 Pias2 Pias3
Pias4 Picalm Pick1 Pid1 Pidd1 Pierce2 Piezo1 Pif1 Piga Pigb Pigc Pigf Pigg Pigh Pigk Pigl Pigm Pigo Pigp Pigq Pigs Pigt Pigu Pigv Pigw
Pigx Pigyl Pigz Pih1d1 Pih1d2 Pik3c2a Pik3c2b Pik3c2g Pik3c3 Pik3ca Pik3cb Pik3cd Pik3ip1 Pik3r1 Pik3r2 Pik3r3 Pik3r4 Pik3r5 Pikfyve Pilra Pim3 Pimreg Pin1 Pin1rt1 Pin4
Pink1 Pinx1 Pip4k2a Pip4k2b Pip4k2c Pip4p1 Pip4p2 Pip5k1a Pip5k1c Pip5kl1 Pipox Pir Pisd Pithd1 Pitpna Pitpnb Pitpnc1 Pitpnm2 Pitrm1 Pitx2 Pitx3 Pja2 Pjvk Pkd1 Pkd2
Pkd2l2 Pkia Pkib Pkig Pklr Pkm Pkmyt1 Pkn1 Pkn2 Pkn3 Pknox1 Pknox2 Pkp2 Pkp4 Pla2g12a Pla2g15 Pla2g4c Pla2g5 Pla2g6 Plaa Plag1 Plagl2 Plat Plaur Plbd2
Plcb1 Plcb2 Plcb3 Plcb4 Plcd3 Plcg1 Plch1 Plcl2 Plcxd2 Pld1 Pld2 Pld3 Pld6 Plec Plek Plek2 Plekha1 Plekha2 Plekha3 Plekha4 Plekha5 Plekha6 Plekha7 Plekha8 Plekhb1
Plekhf1 Plekhf2 Plekhg1 Plekhg2 Plekhg4 Plekhg5 Plekhh2 Plekhj1 Plekhm1 Plekhm3 Plekho2 Plgrkt Plin2 Plin3 Plin4 Plin5 Plk1 Plk2 Plk3 Pllp Plod1 Plod2 Plod3 Plp2 Plpbp
Plpp1 Plpp2 Plpp5 Plppr2 Plppr3 Plrg1 Pls1 Plscr1 Plscr3 Pltp Plxna1 Plxna2 Plxna3 Plxnb1 Plxnb2 Plxnc1 Plxnd1 Pmf1 Pml Pmm1 Pmm2 Pmpca Pmpcb Pms1 Pmvk
Pnisr Pnkd Pnkp Pnma2 Pnma8b Pnn Pnp Pnpla1 Pnpla2 Pnpla3 Pnpla7 Pnpla8 Pnpt1 Pnrc1 Pnrc2 Poc1a Poc1b Poc5 Podn Podxl Podxl2 Pofut1 Pofut2 Pofut4 Poglut1
Poglut2 Pogz Pola1 Pola2 Polb Pold1 Pold2 Pold3 Pold4 Poldip2 Poldip3 Pole Pole2 Pole3 Pole4 Polg Polg2 Polh Poli Polk Poll Polm Poln Polq Polr1b
Polr1c Polr1d Polr1e Polr1f Polr1g Polr1h Polr1has Polr2a Polr2c Polr2d Polr2e Polr2f Polr2g Polr2h Polr2i Polr2j Polr2k Polr2l Polr2m Polr3a Polr3b Polr3c Polr3d Polr3e Polr3f
Polr3g Polr3gl Polr3h Polr3k Polrmt Pom121 Pom121l2 Pomgnt1 Pomgnt2 Pomk Pomp Pomt1 Pomt2 Pon2 Pop1 Pop4 Pop5 Pop7 Por Porcn Pot1a Pot1b Pou2f1 Pou2f2 Pou3f3
Pou5f1 Pou6f1 Pou6f2 Ppa1 Ppa2 Ppan Ppard Ppargc1b Ppat Ppcdc Ppcs Ppdpf Ppfia1 Ppfia3 Ppfia4 Ppfibp1 Pphln1 Ppia Ppib Ppic Ppid Ppie Ppif Ppig Ppih
Ppil1 Ppil2 Ppil3 Ppil4 Ppil6 Ppip5k1 Ppm1a Ppm1b Ppm1d Ppm1e Ppm1f Ppm1g Ppm1h Ppm1j Ppm1l Ppm1m Ppme1 Ppox Ppp1ca Ppp1cb Ppp1cc Ppp1r10 Ppp1r11 Ppp1r12a Ppp1r12b
Ppp1r12c Ppp1r13b Ppp1r13l Ppp1r14a Ppp1r14b Ppp1r15a Ppp1r15b Ppp1r16a Ppp1r16b Ppp1r18 Ppp1r2 Ppp1r21 Ppp1r36dn Ppp1r37 Ppp1r3e Ppp1r7 Ppp1r8 Ppp1r9a Ppp1r9b Ppp2ca Ppp2cb Ppp2r1a Ppp2r1b Ppp2r2a Ppp2r2d
Ppp2r3a Ppp2r3c Ppp2r3d Ppp2r5a Ppp2r5b Ppp2r5d Ppp2r5e Ppp3ca Ppp3cb Ppp3cc Ppp3r1 Ppp4c Ppp4r1 Ppp4r2 Ppp4r3a Ppp4r3b Ppp4r4 Ppp5c Ppp6c Ppp6r1 Ppp6r3 Pprc1 Ppt1 Pptc7 Ppwd1
Pqbp1 Pradc1 Praf2 Pram1 Pramel12 Pramex1 Prc1 Prcc Prcp Prdm1 Prdm10 Prdm11 Prdm13 Prdm15 Prdm2 Prdm4 Prdx1 Prdx2 Prdx3 Prdx4 Prdx5 Prdx6 Preb Prelid1 Prelid2
Prelid3a Prelid3b Prep Prepl Prex1 Prickle1 Prickle2 Prickle4 Prim1 Prim2 Primpol Prkaa1 Prkab1 Prkab2 Prkaca Prkacb Prkag1 Prkag2 Prkag3 Prkar1b Prkar2a Prkar2b Prkca Prkcb Prkcd
Prkce Prkcg Prkch Prkci Prkcsh Prkcz Prkd2 Prkd3 Prkdc Prkn Prkra Prkrip1 Prl8a9 Prlhr Prmt2 Prmt3 Prmt5 Prmt6 Prmt7 Prmt8 Prmt9 Prnd Prodh Prodh2 Prokr1
Prom1 Prorp Prorsd1 Proser1 Proser2 Prox2 Prpf18 Prpf19 Prpf3 Prpf31 Prpf38a Prpf38b Prpf39 Prpf4 Prpf40a Prpf40b Prpf4b Prpf6 Prpf8 Prps1l3 Prpsap1 Prpsap2 Prr11 Prr12 Prr13
Prr14 Prr14l Prr19 Prr23a3 Prr3 Prr7 Prrc1 Prrc2a Prrc2b Prrc2c Prrg2 Prrg4 Prrt3 Prss16 Prss36 Prss41 Prss48 Prss50 Prss57 Prtn3 Prune1 Prxl2a Prxl2b Prxl2c Psd3
Psd4 Psen1 Psen2 Psenen Psg16 Psip1 Pskh1 Psma1 Psma2 Psma3 Psma4 Psma5 Psma6 Psma7 Psma8 Psmb1 Psmb2 Psmb3 Psmb4 Psmb5 Psmb6 Psmb7 Psmb8 Psmb9 Psmc1
Psmc2 Psmc3 Psmc4 Psmc5 Psmc6 Psmd1 Psmd11 Psmd12 Psmd13 Psmd14 Psmd2 Psmd3 Psmd4 Psmd5 Psmd6 Psmd7 Psmd8 Psmd9 Psme1 Psme2 Psme3 Psme4 Psmf1 Psmg1 Psmg2
Psmg3 Psmg4 Pspc1 Psph Psrc1 Pstk Pstpip1 Ptafr Ptbp1 Ptbp2 Ptbp3 Ptcd1 Ptcd2 Ptch1 Ptch2 Ptdss2 Pten Pter Ptgdr2 Ptger4 Ptges Ptges2 Ptges3 Ptges3l Ptgfrn
Ptgr2 Ptgr3 Ptgs1 Ptk2 Ptk7 Ptma Ptms Ptov1 Ptp4a1 Ptp4a2 Ptpa Ptpn1 Ptpn11 Ptpn12 Ptpn13 Ptpn14 Ptpn18 Ptpn2 Ptpn21 Ptpn22 Ptpn23 Ptpn3 Ptpn4 Ptpn6 Ptpn7
Ptpn9 Ptpra Ptprc Ptprcap Ptprd Ptpre Ptprg Ptprk Ptprn2 Ptprr Ptprs Ptpru Ptprz1 Ptrh1 Ptrh2 Ptrhd1 Pts Pttg1 Pttg1ip Puf60 Pum1 Pum2 Pum3 Pura Purb
Purg Pus1 Pus10 Pus3 Pus7 Pus7l Pusl1 Pvr Pwp1 Pwp2 Pwwp2a Pwwp3a Pxk Pxmp2 Pxmp4 Pxn Pxylp1 Pycard Pycr1 Pycr2 Pycr3 Pygb Pygl Pygo2 Pym1

Transcription factor: Brd9 (bromodomain containing 9)
